Gene list: PMC10315050-12920 2023 1588 MOESM2 ESM.pdf-18-ZNF223 ZNF223
Species: Homo sapiens
Database: Enrichr library Rummagene transcription factors
Study: PMC10315050
Set type: gene sets mined from supplementary tables of open-access papers
Resource: https://rummagene.com/

Genes (58):
- AURKC (aurora kinase C)
- CABP5 (calcium binding protein 5)
- CACNG7 (calcium voltage-gated channel auxiliary subunit gamma 7)
- CACNG8 (calcium voltage-gated channel auxiliary subunit gamma 8)
- CLEC11A (C-type lectin domain containing 11A)
- CPT1C (carnitine palmitoyltransferase 1C)
- DACT3 (dishevelled binding antagonist of beta catenin 3)
- EMC10 (ER membrane protein complex subunit 10)
- ERCC1 (ERCC excision repair 1, endonuclease non-catalytic subunit)
- FIZ1 (FLT3 interacting zinc finger 1)
- HIF3A (hypoxia inducible factor 3 subunit alpha)
- IRF3 (interferon regulatory factor 3)
- KASH5 (KASH domain containing 5)
- KCNC3 (potassium voltage-gated channel subfamily C member 3)
- KDM4B (lysine demethylase 4B)
- KIR2DL1 (killer cell immunoglobulin like receptor, two Ig domains and long cytoplasmic tail 1)
- KIR2DL2 (killer cell immunoglobulin like receptor, two Ig domains and long cytoplasmic tail 2)
- KIR2DL3 (killer cell immunoglobulin like receptor, two Ig domains and long cytoplasmic tail 3)
- KIR2DL4 (killer cell immunoglobulin like receptor, two Ig domains and long cytoplasmic tail 4)
- KIR2DL5A (killer cell immunoglobulin like receptor, two Ig domains and long cytoplasmic tail 5A)
- KIR2DL5B (killer cell immunoglobulin like receptor, two Ig domains and long cytoplasmic tail 5B)
- KIR2DP1 (killer cell immunoglobulin like receptor, two Ig domains pseudogene 1)
- KIR2DS1 (killer cell immunoglobulin like receptor, two Ig domains and short cytoplasmic tail 1)
- KIR2DS2 (killer cell immunoglobulin like receptor, two Ig domains and short cytoplasmic tail 2)
- KIR2DS3 (killer cell immunoglobulin like receptor, two Ig domains and short cytoplasmic tail 3)
- KIR2DS4 (killer cell immunoglobulin like receptor, two Ig domains and short cytoplasmic tail 4 (gene/pseudogene))
- KIR2DS5 (killer cell immunoglobulin like receptor, two Ig domains and short cytoplasmic tail 5)
- KIR3DL1 (killer cell immunoglobulin like receptor, three Ig domains and long cytoplasmic tail 1)
- KIR3DL2 (killer cell immunoglobulin like receptor, three Ig domains and long cytoplasmic tail 2)
- KIR3DL3 (killer cell immunoglobulin like receptor, three Ig domains and long cytoplasmic tail 3)
- KIR3DP1 (killer cell immunoglobulin like receptor, three Ig domains pseudogene 1)
- KIR3DS1 (killer cell immunoglobulin like receptor, three Ig domains and short cytoplasmic tail 1)
- KLK4 (kallikrein related peptidase 4)
- LAIR1 (leukocyte associated immunoglobulin like receptor 1)
- LAIR2 (leukocyte associated immunoglobulin like receptor 2)
- MYPOP (Myb related transcription factor, partner of profilin)
- NLRP12 (NLR family pyrin domain containing 12)
- NLRP2 (NLR family pyrin domain containing 2)
- NLRP5 (NLR family pyrin domain containing 5)
- NLRP7 (NLR family pyrin domain containing 7)
- PPFIA3 (PPFI scaffold protein A3)
- PPP2R1A (protein phosphatase 2 scaffold subunit Aalpha)
- PPP6R1 (protein phosphatase 6 regulatory subunit 1)
- PRPF31 (pre-mRNA processing factor 31)
- PRR12 (proline rich 12)
- SAFB (scaffold attachment factor B)
- SIX5 (SIX homeobox 5)
- SYMPK (symplekin scaffold protein)
- SYT3 (synaptotagmin 3)
- TMEM150B (transmembrane protein 150B)
- USP29 (ubiquitin specific peptidase 29)
- VSIG10L (V-set and immunoglobulin domain containing 10 like)
- ZNF296 (zinc finger protein 296)
- ZNF579 (zinc finger protein 579)
- ZNF580 (zinc finger protein 580)
- ZNF787 (zinc finger protein 787)
- ZSCAN18 (zinc finger and SCAN domain containing 18)
- ZSCAN4 (zinc finger and SCAN domain containing 4)
